# SIM2

Organism: Homo sapiens
Source: miEAA, miRTarBase mature

microRNAs (8):
hsa-miR-513c-5p, hsa-miR-4762-5p, hsa-miR-371a-5p, hsa-miR-514b-5p, hsa-miR-371b-5p, hsa-miR-372-5p, hsa-miR-616-5p, hsa-miR-373-5p
